GO term: borate efflux transmembrane transporter activity
Species: Candida albicans SC5314
Database: Gene Ontology annotations
Description: Enables the transfer of borate from the inside of the cell to the outside of the cell across a membrane.
Identifier: GO:0080139
Parent terms: is a efflux transmembrane transporter activity
Aspect: molecular function
Evidence codes: IBA biological aspect of ancestor

Genes annotated directly (1):
- CAALFM_C406370CA (uncharacterized protein): enables, IBA
